Organism: Homo sapiens
Source: Enrichr library lncHUB lncRNA Co-Expression
Set type: genes whose expression correlates most with the named gene across public RNA-seq samples
Resource: https://amp.pharm.mssm.edu/lnchub/

Genes (100):
- ACAT2 (acetyl-CoA acetyltransferase 2)
- AGRP (agouti related neuropeptide)
- AKR1B1 (aldo-keto reductase family 1 member B)
- ALAS1 (5'-aminolevulinate synthase 1)
- ALKAL2 (ALK and LTK ligand 2)
- AMHR2 (anti-Mullerian hormone receptor type 2)
- AS3MT (arsenite methyltransferase)
- ASB4 (ankyrin repeat and SOCS box containing 4)
- ASH2L (ASH2 like, histone lysine methyltransferase complex subunit)
- BORCS7-ASMT (BORCS7-ASMT readthrough (NMD candidate))
- C2CD2 (C2 calcium dependent domain containing 2)
- CCDC69 (coiled-coil domain containing 69)
- CELA1 (chymotrypsin like elastase 1)
- CIB4 (calcium and integrin binding family member 4)
- CIMIP2B (ciliary microtubule inner protein 2B)
- CLRN1 (clarin 1)
- CYB5B (cytochrome b5 type B)
- CYP11A1 (cytochrome P450 family 11 subfamily A member 1)
- CYP11B1 (cytochrome P450 family 11 subfamily B member 1)
- CYP11B2 (cytochrome P450 family 11 subfamily B member 2)
- CYP17A1 (cytochrome P450 family 17 subfamily A member 1)
- CYP21A2 (cytochrome P450 family 21 subfamily A member 2)
- CYP51A1 (cytochrome P450 family 51 subfamily A member 1)
- DHCR24 (24-dehydrocholesterol reductase)
- DHCR7 (7-dehydrocholesterol reductase)
- EBP (EBP cholestenol delta-isomerase)
- ELP1 (elongator acetyltransferase complex subunit 1)
- ERG28 (ergosterol biosynthesis 28 homolog)
- FATE1 (fetal and adult testis expressed 1)
- FDPS (farnesyl diphosphate synthase)
- FDX1 (ferredoxin 1)
- FDXR (ferredoxin reductase)
- FLYWCH2 (FLYWCH family member 2)
- GRAMD1B (GRAM domain containing 1B)
- GRPEL1 (GrpE like 1, mitochondrial)
- GSTA3 (glutathione S-transferase alpha 3)
- GSTA4 (glutathione S-transferase alpha 4)
- HMGCR (3-hydroxy-3-methylglutaryl-CoA reductase)
- HMGCS1 (3-hydroxy-3-methylglutaryl-CoA synthase 1)
- HSD17B7 (hydroxysteroid 17-beta dehydrogenase 7)
- HSD3B2 (hydroxy-delta-5-steroid dehydrogenase, 3 beta- and steroid delta-isomerase 2)
- HSPD1 (heat shock protein family D (Hsp60) member 1)
- HSPE1 (heat shock protein family E (Hsp10) member 1)
- HSPE1-MOB4 (HSPE1-MOB4 readthrough)
- IDI1 (isopentenyl-diphosphate delta isomerase 1)
- INHA (inhibin subunit alpha)
- KCNK3 (potassium two pore domain channel subfamily K member 3)
- KLHDC8B (kelch domain containing 8B)
- LDLR (low density lipoprotein receptor)
- LONP1 (lon peptidase 1, mitochondrial)
- LRRC73 (leucine rich repeat containing 73)
- LRRD1 (leucine rich repeats and death domain containing 1)
- LSS (lanosterol synthase)
- MAGEL2 (MAGE family member L2)
- MAMSTR (MEF2 activating motif and SAP domain containing transcriptional regulator)
- MAP3K15 (mitogen-activated protein kinase kinase kinase 15)
- MC2R (melanocortin 2 receptor)
- MGARP (mitochondria localized glutamic acid rich protein)
- MMAB (metabolism of cobalamin associated B)
- MOB4 (MOB family member 4, phocein)
- MRAP (melanocortin 2 receptor accessory protein)
- MSMO1 (methylsterol monooxygenase 1)
- MVD (mevalonate diphosphate decarboxylase)
- MVK (mevalonate kinase)
- NDN (necdin, MAGE family member)
- NGEF (neuronal guanine nucleotide exchange factor)
- NR0B1 (nuclear receptor subfamily 0 group B member 1)
- NR5A1 (nuclear receptor subfamily 5 group A member 1)
- NRN1L (neuritin 1 like)
- NSDHL (NAD(P) dependent 3-beta-hydroxysteroid dehydrogenase NSDHL)
- OPN4 (opsin 4)
- PAPSS2 (3'-phosphoadenosine 5'-phosphosulfate synthase 2)
- PDE2A (phosphodiesterase 2A)
- PEG3 (paternally expressed 3)
- PLBD2 (phospholipase B domain containing 2)
- PLD5 (phospholipase D family member 5)
- POR (cytochrome p450 oxidoreductase)
- PRKACA (protein kinase cAMP-activated catalytic subunit alpha)
- RAET1G (retinoic acid early transcript 1G)
- RMDN2 (regulator of microtubule dynamics 2)
- SCARB1 (scavenger receptor class B member 1)
- SERPINA5 (serpin family A member 5)
- SH3BP5 (SH3 domain binding protein 5)
- SIGLEC11 (sialic acid binding Ig like lectin 11)
- SLC8B1 (solute carrier family 8 member B1)
- SMIM10L2A (small integral membrane protein 10 like 2A)
- SMIM10L2B (small integral membrane protein 10 like 2B)
- SOAT1 (sterol O-acyltransferase 1)
- SPMIP5 (sperm microtubule inner protein 5)
- SQLE (squalene epoxidase)
- STAR (steroidogenic acute regulatory protein)
- STARD4 (StAR related lipid transfer domain containing 4)
- SULT2A1 (sulfotransferase family 2A member 1)
- TAFA4 (TAFA chemokine like family member 4)
- TBXA2R (thromboxane A2 receptor)
- TM7SF2 (transmembrane 7 superfamily member 2)
- TMEM52 (transmembrane protein 52)
- VANGL1 (VANGL planar cell polarity protein 1)
- ZNF275 (zinc finger protein 275)
- ZNF836 (zinc finger protein 836)

Gene set: LINC01649
